Organism: Homo sapiens
Source: Harmonizome dataset PFOCR Pathway Figure Associations 2024
Set type: pathway
Association: protein-pathway associations extracted from figures in published literature
Measurement: association by literature curation

Genes (7):
- BAX (BCL2 associated X, apoptosis regulator)
- FN1 (fibronectin 1)
- MAZ (MYC associated zinc finger protein)
- MYB (MYB proto-oncogene, transcription factor)
- POU2F1 (POU class 2 homeobox 1)
- SERPINE1 (serpin family E member 1)
- TANK (TRAF family member associated NFKB activator)

Gene list: PMC2267731__F2
BL module: A network visualization of the top 25 scoring genes in BL (Pathway Figure Optical Character Recognition, )
Study: PMC2267731
Link: https://pfocr.wikipathways.org/figures/PMC2267731__F2.html
